# GO0000974 prp19 complex

Organism: Homo sapiens
Source: miEAA, miRWalk GO mature

microRNAs (22):
hsa-miR-1229-3p, hsa-miR-324-3p, hsa-miR-155-5p, hsa-let-7b-5p, hsa-let-7e-5p, hsa-miR-10a-5p, hsa-miR-92a-3p, hsa-miR-34a-5p, hsa-miR-7-1-3p, hsa-miR-151a-5p, hsa-miR-16-5p, hsa-miR-130b-5p, hsa-miR-25-3p, hsa-miR-193b-3p, hsa-miR-26a-5p, hsa-miR-15b-5p, hsa-miR-615-3p, hsa-miR-877-5p, hsa-miR-320a-3p, hsa-miR-30a-5p, hsa-miR-505-3p, hsa-miR-149-5p
